Set: bronchodilator
Species: Homo sapiens
Database: Harmonizome dataset GeneRIF Biological Term Annotations
Set type: biological term
Association: gene-biological term associations from literature-supported statements describing functions of genes
Measurement: association by literature curation

Genes (8):
ADRB2, ALOX5AP, LTA4H, ZNF432, CRHR2, ARG1, DUSP1, EPHX1
